Relations of Homo sapiens CHRNG in curated interaction databases, through Pathway Commons

CHRNG interacts with ACTL6B (IntAct/BioGRID) [PMID 26186194, 28514442]; ADAMTSL4 (IntAct/BioGRID) [PMID 25910212]; CHRNA1 (BioGRID/HPRD) [PMID 7695910]; CYSRT1 (IntAct/BioGRID) [PMID 32296183]; KRT31 (IntAct/BioGRID) [PMID 25416956, 25910212, 29892012, 32296183]; KRT34 (IntAct/BioGRID) [PMID 32296183]; KRTAP1-1 (IntAct/BioGRID) [PMID 32296183]; KRTAP1-3 (IntAct/BioGRID) [PMID 32296183]; KRTAP10-3 (IntAct/BioGRID) [PMID 25416956, 25910212, 29892012]; KRTAP10-7 (IntAct/BioGRID) [PMID 25416956, 25910212, 29892012]; KRTAP10-8 (IntAct/BioGRID) [PMID 25416956, 25910212, 29892012, 32296183]; KRTAP10-9 (IntAct/BioGRID) [PMID 25416956, 25910212, 29892012, 32296183]; KRTAP12-3 (IntAct/BioGRID) [PMID 32296183]; KRTAP5-9 (IntAct/BioGRID) [PMID 32296183]; KRTAP9-3 (IntAct/BioGRID) [PMID 32296183]; MDFI (IntAct/BioGRID) [PMID 25910212, 32296183]; MEOX2 (IntAct/BioGRID) [PMID 25910212]; NBPF19 (BioGRID) [PMID 32296183]; NOTCH2NLA (IntAct/BioGRID) [PMID 25416956, 25910212, 29892012, 31515488, 32296183]; NOTCH2NLC (IntAct) [PMID 32296183]; SGTA (IntAct/BioGRID) [PMID 32296183]; SNX1 (IntAct/BioGRID) [PMID 32296183]; SPRY2 (IntAct/BioGRID) [PMID 25910212].